microRNA set: negative regulation of TOR signaling
Species: Mus musculus
Database: miEAA, miRPathDB GO Biological process mature

microRNAs (1):
mmu-miR-1943-5p
